oocyte/zygote/embryo maturation arrest 9
Rattus norvegicus, Rat Genome Database disease ontology annotations

An oocyte/zygote/embryo maturation arrest that is characterized by female infertility due to oocyte meiotic arrest at metaphase 1 and abnormal zygotic cleavage that has material basis in homozygous or compound heterozygous mutation in the TRIP13 gene on chromosome 5p15.33.

Identifier: DOID:0061311
Synonyms: oocyte maturation defect 9; OOMD9; OZEMA9
Parent terms: is a autosomal recessive disease; is a oocyte/zygote/embryo maturation arrest; is a Female Infertility
Evidence codes: ISO sequence orthology

Genes annotated directly (1):
- Trip13 (thyroid hormone receptor interactor 13): ISO from OMIM; ISO from ClinVar PMID:25741868
